Disease: congenital disorder of glycosylation type IIt
Species: Xenopus laevis
Database: Alliance of Genome Resources disease annotations
Description: A congenital disorder of glycosylation type II that is characterized by global developmental delay, poor overall growth, severely impaired intellectual development with absent language, and behavioral abnormalities and that has material basis in homozygous mutation in the GALNT2 gene on chromosome 1q41.
Identifier: DOID:0051049
Synonyms: CDG2T; CDG IIt; CDGIIt
Parent terms: is a congenital disorder of glycosylation type II; is a autosomal recessive disease
Evidence codes: IEA electronic annotation

Associated genes (2):
- galnt2.L (polypeptide N-acetylgalactosaminyltransferase 2 L homeolog): implicated via orthology, IEA based on GALNT2 (Hsa)
- galnt2.S (polypeptide N-acetylgalactosaminyltransferase 2 S homeolog): implicated via orthology, IEA based on GALNT2 (Hsa)
